Organism: Homo sapiens
Source: Comparative Toxicogenomics Database

Marker or mechanism genes (6):
- AMBP (alpha-1-microglobulin/bikunin precursor): PMID 29987918
- SLC6A4 (solute carrier family 6 member 4): PMID 19878141
- ADCY8 (adenylate cyclase 8): PMID 19691954
- DCTN1 (dynactin subunit 1): PMID 19136952
- NR3C1 (nuclear receptor subfamily 3 group C member 1): PMID 29921868
- SST (somatostatin): PMID 25600109

Disease: Mood Disorders
Identifier: MESH:D019964
